GO term: protein serine/threonine phosphatase activity
Species: Danio rerio
Database: Gene Ontology annotations
Description: Catalysis of the reaction: protein serine phosphate + H2O = protein serine + phosphate, and protein threonine phosphate + H2O = protein threonine + phosphate.
Identifier: GO:0004722
Synonyms: serine/threonine specific protein phosphatase activity
Parent terms: is a phosphoprotein phosphatase activity
Child terms with annotated genes: calcium-dependent protein serine/threonine phosphatase activity (4); [pyruvate dehydrogenase (acetyl-transferring)]-phosphatase activity (1); RNA polymerase II CTD heptapeptide repeat phosphatase activity (4)
Aspect: molecular function
Evidence codes: IBA biological aspect of ancestor; IEA electronic annotation; ISS sequence or structural similarity

Genes annotated directly (4):
- ppm1kb (protein phosphatase, Mg2+/Mn2+ dependent 1Kb): enables, IEA; IBA; ISS PMID:17374715
- rpap2 (RNA polymerase II associated protein 2): enables, IEA; ISS
- ptpmt1 (protein tyrosine phosphatase mitochondrial 1): enables, IEA; ISS
- dusp29 (dual specificity phosphatase 29): enables, IEA; ISS

Genes annotated directly: enables, IEA (49):
- cdc14aa (cell division cycle 14Aa)
- cdkn3 (cyclin dependent kinase inhibitor 3)
- cpped1 (calcineurin like phosphoesterase domain containing 1)
- ctdsp1 (CTD small phosphatase 1)
- ctdspl2a (CTD (carboxy-terminal domain, RNA polymerase II, polypeptide A) small phosphatase like 2a)
- ctdspl2b (CTD small phosphatase like 2b)
- ctdsplb (CTD small phosphatase like b)
- dusp1 (dual specificity phosphatase 1)
- dusp10 (dual specificity phosphatase 10)
- dusp13a (dual specificity phosphatase 13a)
- dusp19b (dual specificity phosphatase 19b)
- dusp22a (dual specificity phosphatase 22a)
- dusp22b (dual specificity phosphatase 22b)
- dusp26 (dual specificity phosphatase 26)
- dusp28 (dual specificity phosphatase 28)
- dusp3a (dual specificity phosphatase 3a)
- dusp5 (dual specificity phosphatase 5)
- dusp7 (dual specificity phosphatase 7)
- epm2a (EPM2A glucan phosphatase, laforin)
- mtmr3 (myotubularin related protein 3)
- mtmr4 (myotubularin related protein 4)
- pdp2 (putative pyruvate dehydrogenase phosphatase isoenzyme 2)
- phlpp1 (PH domain and leucine rich repeat protein phosphatase 1)
- phlpp2 (PH domain and leucine rich repeat protein phosphatase 2)
- ppef2b (protein phosphatase with EF-hand domain 2b)
- ppm1e (protein phosphatase, Mg2+/Mn2+ dependent, 1E)
- ppm1ka (protein phosphatase, Mg2+/Mn2+ dependent 1Ka)
- ppm1na (protein phosphatase, Mg2+/Mn2+ dependent, 1Na (putative))
- ppp1cb (protein phosphatase 1, catalytic subunit, beta isozyme)
- ppp1cbl (protein phosphatase 1, catalytic subunit, beta isoform, like)
- ppp1r3da (protein phosphatase 1, regulatory subunit 3Da)
- ppp2cab (protein phosphatase 2 catalytic subunit alpha b)
- ppp2r1ba (protein phosphatase 2, regulatory subunit A, beta a)
- ppp3ca (protein phosphatase 3, catalytic subunit, alpha isozyme)
- ppp3cb (protein phosphatase 3, catalytic subunit, beta isozyme)
- ppp3cca (protein phosphatase 3, catalytic subunit, gamma isozyme, a)
- ppp3ccb (protein phosphatase 3, catalytic subunit, gamma isozyme, b)
- pptc7b (protein phosphatase targeting COQ7 b)
- ptena (phosphatase and tensin homolog A)
- ptenb (phosphatase and tensin homolog B)
- si:ch1073-184j22.2 (si:ch1073-184j22.2)
- si:ch211-203d1.3 (si:ch211-203d1.3)
- si:ch211-223p8.8 (si:ch211-223p8.8)
- ssh1a (slingshot protein phosphatase 1a)
- ssh1b (slingshot protein phosphatase 1b)
- ssh2a (slingshot protein phosphatase 2a)
- ssh2b (slingshot protein phosphatase 2b)
- ssu72 (SSU72 homolog, RNA polymerase II CTD phosphatase)
- tab1 (TGF-beta activated kinase 1/MAP3K7 binding protein 1)

Genes annotated directly: enables, IEA; IBA (17):
- ppm1h (protein phosphatase, Mg2+/Mn2+ dependent, 1H)
- ppm1aa (protein phosphatase, Mg2+/Mn2+ dependent, 1Aa)
- ppm1lb (protein phosphatase, Mg2+/Mn2+ dependent, 1Lb)
- ppef2a (protein phosphatase with EF-hand domain 2a)
- ppm1bb (protein phosphatase, Mg2+/Mn2+ dependent, 1Bb)
- ppp4cb (protein phosphatase 4, catalytic subunit b)
- ppp4ca (protein phosphatase 4, catalytic subunit a)
- cdc14b (cell division cycle 14B)
- ppef1 (protein phosphatase, EF-hand calcium binding domain 1)
- ppp1cc (protein phosphatase 1, catalytic subunit, gamma isozyme)
- ilkap (ILK associated serine/threonine phosphatase)
- ppp5c (protein phosphatase 5, catalytic subunit)
- ppm1g (protein phosphatase, Mg2+/Mn2+ dependent, 1G)
- pgam5 (PGAM family member 5, serine/threonine protein phosphatase, mitochondrial)
- ppm1j (protein phosphatase, Mg2+/Mn2+ dependent, 1J)
- ppm1ab (protein phosphatase, Mg2+/Mn2+ dependent, 1Ab)
- ppm1f (protein phosphatase, Mg2+/Mn2+ dependent, 1F)

Genes annotated directly: enables, IEA; ISS; IBA (5):
pptc7a ctdnep1b ctdnep1a cdc14ab ublcp1
